Organism: Xenopus tropicalis
Source: Gene Ontology annotations
Aspect: cellular component
Evidence codes: IBA biological aspect of ancestor

Genes annotated directly (1):
- acin1 (apoptotic chromatin condensation inducer 1): part of, IBA

GO term: ASAP complex
A protein complex involved in regulation of mRNA processing and apoptosis. It binds to RNA in a sequence-independent manner and is recruited to the EJC prior to or during the splicing process. In humans the core proteins are RNPS1, SAP18 and ACIN1.
Identifier: GO:0061574
Parent terms: is a protein-containing complex
